Organism: Rattus norvegicus
Source: Gene Ontology annotations
Aspect: cellular component
Evidence codes: IBA biological aspect of ancestor; IEA electronic annotation; ISO sequence orthology; ISS sequence or structural similarity

Genes annotated directly (7):
- Bahd1 (bromo adjacent homology domain containing 1): part of, IBA; ISO
- Baz2a (bromodomain adjacent to zinc finger domain, 2A): part of, ISO
- ENSRNOG00000063631: part of, IEA
- Rrp8 (ribosomal RNA processing 8): part of, ISS; ISO
- Sirt1 (sirtuin 1): part of, ISO
- Suz12 (SUZ12 polycomb repressive complex 2 subunit): part of, IBA; IEA; ISO
- Yy1 (YY1 transcription factor): part of, ISO

Genes annotated directly: part of, IEA; ISO (4):
- Ezh2 (enhancer of zeste 2 polycomb repressive complex 2 subunit)
- Eed (embryonic ectoderm development)
- Suv39h1 (SUV39H1 histone lysine methyltransferase)
- Smarca5

Further genes annotated to more specific terms (7):
- Cbx3 (chromobox 3)
- L3mbtl1 (L3MBTL histone methyl-lysine binding protein 1)
- Mphosph8 (M-phase phosphoprotein 8)
- Pphln1 (periphilin 1)
- Rb1 (RB transcriptional corepressor 1)
- Tasor (transcription activation suppressor)
- Tasor2 (transcription activation suppressor family member 2)

GO term: chromatin silencing complex
Any protein complex that mediates changes in chromatin structure that result in transcriptional silencing.
Identifier: GO:0005677
Parent terms: is a nuclear protein-containing complex
Child terms with annotated genes: eNoSc complex (3); chromatin lock complex (3); HUSH complex (3); HUSH2 complex (3)
